Set: TG(14:1(9Z)/20:5(5Z,8Z,11Z,14Z,17Z)/20:5(5Z,8Z,11Z,14Z,17Z))
Species: Homo sapiens
Database: Harmonizome dataset HMDB Metabolites of Enzymes
Link: http://www.hmdb.ca/metabolites/HMDB48341
Set type: metabolite
Association: protein-metabolite associations by manual literature curation
Measurement: association by literature curation

Genes (34):
- LIPA (lipase A, lysosomal acid type)
- APOA5 (apolipoprotein A5)
- MOGAT3 (monoacylglycerol O-acyltransferase 3)
- PNPLA3 (patatin like domain 3, 1-acylglycerol-3-phosphate O-acyltransferase)
- LIPC (lipase C, hepatic type)
- PLB1 (phospholipase B1)
- DGAT2 (diacylglycerol O-acyltransferase 2)
- CPT1A (carnitine palmitoyltransferase 1A)
- APOA1 (apolipoprotein A1)
- APOA4 (apolipoprotein A4)
- PNPLA4 (patatin like domain 4, phospholipase and triacylglycerol lipase)
- PNLIP (pancreatic lipase)
- MOGAT2 (monoacylglycerol O-acyltransferase 2)
- PNLIPRP2 (pancreatic lipase related protein 2 (gene/pseudogene))
- CD36 (CD36 molecule (CD36 blood group))
- CES1 (carboxylesterase 1)
- DGAT1 (diacylglycerol O-acyltransferase 1)
- MTTP (microsomal triglyceride transfer protein)
- MGLL (monoglyceride lipase)
- APOE (apolipoprotein E)
- LIPE (lipase E, hormone sensitive type)
- APOC3 (apolipoprotein C3)
- LIPF (lipase F, gastric type)
- LPL (lipoprotein lipase)
- CEL (carboxyl ester lipase)
- CPT2 (carnitine palmitoyltransferase 2)
- PNLIPRP1 (pancreatic lipase related protein 1)
- MOGAT1 (monoacylglycerol O-acyltransferase 1)
- LIPG (lipase G, endothelial type)
- APOB (apolipoprotein B)
- CETP (cholesteryl ester transfer protein)
- SLC27A1 (solute carrier family 27 member 1)
- CPT1B (carnitine palmitoyltransferase 1B)
- P4HB (prolyl 4-hydroxylase subunit beta)
